Organism: Homo sapiens
Source: Probes & Drugs

Targets (7):
- NANA: biochemical pActivity 6.76
- SGMS2 (sphingomyelin synthase 2): cellular pActivity 5.91
- SGMS1 (sphingomyelin synthase 1): cellular pActivity 5.61
- ALB (albumin): biochemical pActivity 4.82
- AMY2: biochemical pActivity 4.97
- ACHE (acetylcholinesterase (Yt blood group)): biochemical pActivity 5.47
- BCHE (butyrylcholinesterase): biochemical pActivity 5.24

Compound: MALABARICONE C
